Set: layer
Species: Homo sapiens
Database: Harmonizome dataset GeneRIF Biological Term Annotations
Set type: biological term
Association: gene-biological term associations from literature-supported statements describing functions of genes
Measurement: association by literature curation

Genes (213):
STAT3 NIPAL4 CXCR1 IL10 CASP8 OPN1MW2 SERPINB3 DKK3 STATH HTR6 CDKN1C IL17A LAMP1 RUNX1 IL1A SCTR MPL NEDD4 SEMA3A ERVW-1 RHO MIR302A TNF LAMP3 S100A8
POU5F1 PPARGC1A KRAS MMP3 ZNF750 KRT10 PRNP ABCA12 PAPPA2 MIR126 DSG3 CCK DNAJA3 LEFTY2 SPINT1 FN1 TRPM8 TP63 PTPN14 CILP2 KRT5 MAPK8 PKP1 PRG4 CFLAR
CXCL8 ENO1 CCL5 CASP3 PTGIR PTEN SOX2 CNR1 TNNI2 PARD6A UBE2E3 DYRK1A NGB PVALB TARDBP SIAH2 FOS MKI67 ESRP2 ADGRV1 TGFBI CD4 CSPG4 FAF1 OPA1
CHRNA7 YY1 SHH GRIN2A GAP43 TRIM33 RTN4R APOL2 RTN4 PRUNE2 CD44 AICDA MMP9 CARTPT GHSR SOX9 SLC2A4 WNT3A CXCR4 SLC2A12 CDH11 VEGFA PADI3 NES CBL
CHAT OPN1SW SOD2 HIF1A LRP2 NOS3 GABRA2 HADHA TNMD DPF3 KIT FMR1 GNB5 PDPN IL7R HTR2A GJA1 MIR27B F2RL1 CUBN PTGER2 NCK2 CRX RXRA GNL3
CCND1 S100A9 TLR2 SERPINB13 OPN1LW SULT2B1 TLR4 SCARB2 SLC1A1 NOS2 GPR50 DAB1 SYN1 MMP2 NRL FGF10 FADD ANXA1 LGI3 APOH GABRA5 AKT1 PPARG CD24 CDKN2A
TSC22D1 MAPT COL6A4P1 NOTCH1 COL6A4P2 HAVCR1 TP53 CYLD OTX2 SOX1 MTNR1B L3MBTL1 GABRA3 SCARB1 FURIN GHRL GRIN2B ABCB1 MIR21 P2RX7 JUN RPE65 USP13 SP1 DRD1
ABCB5 GJA4 USH2A KRT14 SLC2A3 FLT1 MUC2 PRELP TMPRSS11D ESRP1 ALOX15 GRIA2 APP CXCL12 P2RY11 RELN HK2 SSTR2 AGTR1 COL6A5 MSH6 ACHE GALNT3 WT1 CDKN1A
EPCAM LAPTM4B HSPG2 LRP12 LEFTY1 DSG2 S100A3 SERPINB4 COL4A1 ALPL COL6A6 RUNX1T1 TGFB1
